# oxaloacetate metabolic process

Organism: Mus musculus
Source: Gene Ontology annotations
Aspect: biological process
Evidence codes: IBA biological aspect of ancestor; IDA direct assay; IEA electronic annotation; IMP mutant phenotype; ISO sequence orthology; ISS sequence or structural similarity

The chemical reactions and pathways involving oxaloacetate, the anion of oxobutanedioic acid, an important intermediate in metabolism, especially as a component of the TCA cycle.

Genes annotated directly (12):
- Acly (ATP citrate lyase): involved in, ISS; ISO; IEA
- Cs (citrate synthase): involved in, ISO
- Csl (citrate synthase like): involved in, ISO
- Fahd1 (fumarylacetoacetate hydrolase domain containing 1): involved in, ISS; IEA; ISO
- Fahd2a (fumarylacetoacetate hydrolase domain containing 2A): involved in, ISS; IEA
- Got1 (glutamic-oxaloacetic transaminase 1, soluble): acts upstream of or within, IDA PMID:4193185 | involved in, ISO; IEA
- Got2 (glutamatic-oxaloacetic transaminase 2, mitochondrial): acts upstream of or within, IDA PMID:4193185 | involved in, IEA
- Mdh1 (malate dehydrogenase 1, NAD (soluble)): involved in, IBA; ISO
- Mdh1b (malate dehydrogenase 1B, NAD (soluble)): involved in, IBA
- Nit2 (nitrilase family, member 2): involved in, IBA; ISO
- Pck1 (phosphoenolpyruvate carboxykinase 1, cytosolic): involved in, IMP PMID:29230018; IBA; ISO; IEA
- Pck2 (phosphoenolpyruvate carboxykinase 2 (mitochondrial)): involved in, IBA; ISO; IEA

Identifier: GO:0006107
Synonyms: oxaloacetate metabolism
Parent terms: is a dicarboxylic acid metabolic process
